Organism: Homo sapiens
Source: DIANA-TarBase v9

Targets supported by HITS-CLIP (77):
CHRNB2, ZNF48, SCD, MTMR12, YKT6, SMARCC2, HIPK3, PRDM16, PHC2, DAAM1, CERS6, CDC42BPG, GATA3, P2RY2, SH3BGRL3, ZNF740, ARFGEF2, NAA50, ZFHX3, KIF5B, DGCR2, LLGL2, TNFRSF21, BMP7, RABGAP1,
URB1, MAGED1, DCP1A, RNF213, ATIC, CALU, TKT, PRRC2A, KIF1B, HM13, PRRC2B, TBCE, PREX1, SPTBN1, PHKG2, ARHGDIA, CPD, SLC35F5, DIAPH1, ARPP19, DFFA, KANSL1L, SDCCAG8, RUVBL1, RMND5A,
PDE7A, ERBB2, TADA2A, TBL1X, ANKRD52, YIPF2, FLII, RAB5A, SETX, TRUB2, CSDE1, EEF1E1, UBQLN1, COX11, RAD21, KDM2A, YTHDF1, XPOT, EEF1E1-BLOC1S5, LRP3, HNRNPM, CAMSAP1, NSD1, CELF1, CIB1,
RBSN, PSAP

microRNA: hsa-miR-365b-5p
